# HP_REDUCED_MUSCLE_FIBER_ALPHA_DYSTROGLYCAN

Organism: Homo sapiens
Source: MSigDB 2026.2.Hs, Human Phenotype Ontology

Reduced muscle fiber alpha dystroglycan. Immunohistochemistry reveals reduced alpha dystroglycan protein in the muscle biopsy. Alpha-dystroglycan is a heavily glycosylated peripheral-membrane component of the dystrophin-associated glycoprotein complex (DAPC), which, in addition to laminin alpha2, binds perlecan and agrin in the extracellular matrix, whereas beta-dystroglycan, derived from the same gene, is a transmembrane protein that links to dystrophin intracellularly. [HPO_CONTRIBUTOR:UToronto_htrang, https://orcid.org/0000-0002-0736-9199, PMID:11592034]

Members (11):
- CRPPA (CDP-L-ribitol pyrophosphorylase A)
- DAG1 (dystroglycan 1)
- FKRP (fukutin related protein)
- FKTN (fukutin)
- GMPPB (GDP-mannose pyrophosphorylase B)
- HMGCR (3-hydroxy-3-methylglutaryl-CoA reductase)
- LARGE1 (LARGE xylosyl- and glucuronyltransferase 1)
- POMGNT1 (protein O-linked mannose N-acetylglucosaminyltransferase 1 (beta 1,2-))
- POMK (protein O-mannose kinase)
- POMT1 (protein O-mannosyltransferase 1)
- POMT2 (protein O-mannosyltransferase 2)

Exact source: HP:0030099
